Organism: Homo sapiens
Source: Human Phenotype Ontology gene annotations

Genes with this phenotype in their diseases (2):
- AGXT (alanine--glyoxylate aminotransferase): primary hyperoxaluria type 1 (OMIM:259900)
- ALDH3A2 (aldehyde dehydrogenase 3 family member A2): Sjögren-Larsson syndrome (ORPHA:816, frequent)

Phenotype: Retinal crystals
Crystalline deposits in the retina.
Identifier: HP:0030507
Parent terms: is a Yellow/white retinal lesion
